# positive regulation of myoblast fusion

Organism: Macaca mulatta
Source: Gene Ontology annotations
Aspect: biological process
Evidence codes: IBA biological aspect of ancestor; IEA electronic annotation

Any process that activates or increases the frequency, rate or extent of myoblast fusion.

Genes annotated directly (1):
- SCGB3A1 (secretoglobin family 3A member 1): involved in, IBA

Genes annotated directly: involved in, IEA (5):
- ADGRB1 (adhesion G protein-coupled receptor B1)
- CD53 (CD53 molecule)
- EHD1 (EH domain containing 1)
- EHD2 (EH domain containing 2)
- MYOD1 (myogenic differentiation 1)

Identifier: GO:1901741
Synonyms: up regulation of myoblast fusion; up-regulation of myoblast fusion; upregulation of myoblast fusion
Parent terms: is a positive regulation of syncytium formation by plasma membrane fusion; is a regulation of myoblast fusion
Regulates: positively regulates myoblast fusion
